forelimb digit 1 metacarpus pre-cartilage condensation
Mus musculus, Alliance of Genome Resources curated wild-type expression

Identifier: EMAPA:17714
Parent terms: is a metacarpus pre-cartilage condensation; part of forelimb digit 1 mesenchyme
Aspect: anatomical structure

Genes expressed here (1):
- Sox9 (SRY (sex determining region Y)-box 9): (TS21, RNA in situ) PMID:20034107
